Organism: Homo sapiens
Source: ChEA3 tissue library, circulatory
Content: genes co-expressed with the factor in samples of this tissue

Co-expressed genes (300):
STK35, ATXN1L, ZNF740, VARS2, ZKSCAN2, ADNP2, ASXL1, HDAC6, PHF8, PLAGL2, GID8, ZBTB40, PATZ1, ARHGEF11, LAPTM4B, PRDM11, SMG5, RCC2, MADD, USP22, MTA3, COPG2, FRMD8, RETREG2, CDS2,
AMBRA1, JADE3, SMPDL3B, FAM53C, ETNK2, WWP2, MVB12B, SMARCD1, ZNF609, CCDC17, ADAR, GIT1, TGIF2, BAZ2A, TTC38, ZFYVE26, KDM3B, MTMR3, ZSCAN21, SMCR8, TBC1D22B, ZNF282, ELF4, DDB2, ZNF496,
ZNF783, ZNF346, FLCN, MIR1915HG, KLHL12, FOXK2, VAC14, HOXD3, EPHA2, AGRN, SNRNP200, LRRC1, SLC25A23, ASB7, TP53INP1, NUP214, NFYC, NUP188, TBCCD1, DHX30, OSBP, DEAF1, ZNF512B, AXIN1, WDR59,
CELSR2, PLEKHM2, SNRNP40, WDR82, MTOR, ISYNA1, IGHMBP2, ACP4, LMTK2, IP6K1, EDC4, GPATCH3, DCAF12, DEDD, CPSF1P1, TVP23C-CDRT4, UBQLN4, INPP5K, EIF4ENIF1, PRRC2B, SETDB1, PRPF6, SLC48A1, SIN3A, LRSAM1,
GRK2, CHRFAM7A, FCSK, KATNIP, PLK2, MTMR14, ILRUN, CTBP1, STRN4, ASPRV1, TET3, LLGL1, ZNF592, DHX33, ACAD8, ZNF532, GMEB2, MARK2, ZNF384, HSD11B2, TRAPPC9, ZNF614, TMEM69, AJUBA, L3MBTL2,
TRAF4, CNP, XAB2, CNNM3, NCOA5, MTA2, HOMEZ, GDE1, VPS11, KDM5C, PMS2CL, ZNF687, ZBTB39, PDPR, CTNNBIP1, ATXN7L2, CRAMP1, VPS33A, OVGP1, TEAD4, SDHA, ZNF263, MED12, GTF3C5, PLCG1,
ZNF256, CARD10, RRP1B, MYLK4, TMCC1, ABR, ENDOU, REXO1, HOXA3, ZNF335, PRKAB1, NDE1, APH1A, DCAF11, ATXN7L3, NOTCH1, TSC2, CHD5, BRPF1, TRIM39, CNOT11, COQ7, BAG6, ZCCHC3, SHC1,
VANGL1, CA11, ZNF77, TRRAP, SEPTIN5, UBE4B, DUSP22, TMEM86A, TSNARE1, ACTR5, CLPTM1L, RBM15B, CIB2, SAP130, HOXB9, DBNDD1, CHD3, CNOT1, SPTAN1, ZNF853, ZFYVE1, RCC1L, NRF1, ADGRL1, TRIM28,
BLTP3A, PEX5, GRIN2C, DNAI1, PPP1R13L, ZBTB49, TMEM102, AKAP8L, LRRC47, RP4-682C21.2, TAF6L, TP53TG5, NLRP3P1, PPP2R2C, DYM, GAB2, PRKD2, FAAH, C5orf22, TXLNA, MTMR4, FBXO21, LNX2, TMBIM1, MTCH1,
ZNF251, CELSR1, ITCH, MKRN2, CYREN, TIMM44, ZNF74, LATS2, KIAA1671, TUBB8P7, DHX35, GPATCH1, IGF2BP1, DISP3, FGD1, CADM4, FAHD2B, ARHGEF16, PIM2, CIAO3, ZMYM3, PTTG1IP, NPLOC4, CLDN9, ARMC5,
CCDC97, DTNB, SMARCB1, ZDHHC22, SMIM12, HNRNPL, DDR1, FAF1, TCF3, CAMSAP3, FPGS, DDN, SART3, TRIM5, ACVR1B, GIGYF1, FMNL3, SLIT1, TAF4, RNF41, MAZ, MARCHF8, RTL10, CUL9, PRPF8,
MYO19, ZXDC, SNX15, ACTMAP, UBE3B, EHMT1, NFRKB, RP11-55J15.2, RFLNB, YTHDF1, KDM4A, FECH, CAMSAP1, INTS7, DCTN2, EPB41, ZBTB34, ALX3, MTMR12, TNK1, ZBTB46, SP5, EPB41L5, USP43, ASRGL1

Transcription factor: ZBTB5 (zinc finger and BTB domain containing 5)
